Organism: Xenopus laevis
Source: Gene Ontology annotations
Aspect: biological process
Evidence codes: IEA electronic annotation

Genes annotated directly (2):
- coa8.L (cytochrome c oxidase assembly factor 8 L homeolog): acts upstream of or within, IEA
- XB22065716.L (uncharacterized XB22065716 L homeolog): acts upstream of or within, IEA

Further genes annotated to more specific terms (11):
- bag6.L (BAG cochaperone 6 L homeolog)
- bag6.S (BAG cochaperone 6 S homeolog)
- chek2.L (checkpoint kinase 2 L homeolog)
- crip1.L (cysteine-rich protein 1 (intestinal) L homeolog)
- crip1.S (cysteine-rich protein 1 (intestinal) S homeolog)
- hic1.L (hypermethylated in cancer 1 L homeolog)
- hic2.L (hypermethylated in cancer 2 L homeolog)
- hic2.S (hypermethylated in cancer 2 S homeolog)
- stk11.L (serine/threonine kinase 11 L homeolog)
- topors.L (topoisomerase I binding, arginine/serine-rich, E3 ubiquitin protein ligase L homeolog)
- topors.S (topoisomerase I binding, arginine/serine-rich, E3 ubiquitin protein ligase S homeolog)

GO term: intrinsic apoptotic signaling pathway
The series of molecular signals in which an intracellular signal is conveyed to trigger the apoptotic death of a cell. The pathway starts with reception of an intracellular signal (e.g. DNA damage, endoplasmic reticulum stress, oxidative stress etc.), and ends when the execution phase of apoptosis is triggered. The intrinsic apoptotic signaling pathway is crucially regulated by permeabilization of the mitochondrial outer membrane (MOMP).
Identifier: GO:0097193
Synonyms: intrinsic apoptotic pathway; intrinsic apoptotic signalling pathway; mitochondrial-mediated apoptotic pathway
Parent terms: is a intracellular signal transduction; is a apoptotic signaling pathway
Child terms with annotated genes: intrinsic apoptotic signaling pathway in response to DNA damage (10); intrinsic apoptotic signaling pathway in response to endoplasmic reticulum stress (2); intrinsic apoptotic signaling pathway by p53 class mediator (3)
